# PD229876

Organism: Homo sapiens
Source: Probes & Drugs

Targets (5):
- ALDH1A1 (aldehyde dehydrogenase 1 family member A1): biochemical pActivity 4.4
- AMPC: biochemical pActivity 5.9
- HSD17B10 (hydroxysteroid 17-beta dehydrogenase 10): biochemical pActivity 4.4
- RORC (RAR related orphan receptor C): biochemical pActivity 4.65
- TGR: biochemical pActivity 4.05
